Organism: Caenorhabditis elegans
Source: WormEnrichr library Phenotypes WormBase 2018
Set type: genes associated with a phenotype

Genes (17):
tax-2 gck-3 shk-1 emc-6 unc-116 mps-1 unc-13 shw-3 unc-63 shl-1 clh-3 unc-38 kvs-1 R186.13 unc-29 eat-4 lev-1

Gene list: electrophysiology variant WBPhenotype:0001315
